Transcription factor: ZNF436 (zinc finger protein 436)
Species: Homo sapiens
Database: ChEA3 tissue library, brain
Content: genes co-expressed with the factor in samples of this tissue

Co-expressed genes (300):
SLC1A3, ADAM9, FABP7, SEMA6D, ADAMTS3, PTPRZ1, TRIB2, RP13-461N9.2, CA12, TNC, PTN, SEPTIN7, RAB31, EPCIP, ETV5, RP11-517P14.7, MMP16, NWD2, MT-CYB, SEL1L3, KLHDC8A, HOPX, CTXND1, ELOVL2, ITPRID2,
MEGF10, ACOX2, HMGCS1, SPRY2, ALK, PARP9, MIR9-1HG, CD164, ACSL3, CPNE8, FAM171B, SDCBP, RHOJ, TMBIM6, LIMA1, COLGALT2, CAMK2D, HNMT, ABCD3, SYNM, A2M, UGP2, ETV1, LIFR, SPRY4,
MTMR11, QPCT, ROBO1, SOX6, SEMA6A, SPRY1, CHST3, NEK6, RGS6, ARHGAP31, CD44, SNRPGP10, ANXA5, B3GALT1, SUB1, PMP22, ARHGAP12, ADAMTS16, DBI, CORO2B, PARP14, DCTN4, ETV4, TMED10, SOX9,
CACNB2, SRGAP2C, ARSJ, ARHGEF6, SIPA1L1, BZW1, RCAN1, TCF12, C6orf62, GAD1, TNKS2, ST6GALNAC5, LGALS3, CACNG5, SEPTIN2, RPE65, PTPRG, SCD, KITLG, COL22A1, HLA-DRA, CALB1, STIM2, RAB18, RAB3GAP2,
SCARB2, DUSP6, PNPT1P2, EYA4, PGM3, FNDC3B, CNR1, CHD9, MAP3K1, FAT1, NRP2, DDX3X, SEMA5A, GLIS3, PAG1, NUDT4, ARL6IP1, GAB1, GPM6B, MEGF11, LAMC1, NPAS3, CANX, ANKFN1, SPATA6,
NLGN1, SLC35F1, BNIP3L, PLPP3, ROBO2, CTNNB1, ADAM12, WWTR1, OSMR, FZD3, TASOR, PPP1R12A, NDP, CFI, IFI16, PJA2, UNC5D, FRYL, STARD7, TFPI, ACTR6, MAML2, LMO2, ZEB1, C3orf70,
OSCAR, DPF3, QKI, CPD, ITGB5, SEL1L, FREM2, RFTN1, SLFN11, GNG12, MOXD1, HLA-DPA1, GNAI3, CPNE4, IL6ST, SOS2, PTGFRN, PSMB8, DDX5, CAND1, HEG1, CAP1, CAPZA2, NOTCH2, RASSF9,
ITGA7, SEPTIN11, TM9SF3, SESN3, IQGAP1, NPY2R, RBL2, IDH1, HAT1, ITGAV, HEATR5A, SACS, SALL3, NLGN3, DLX1, PAM, RNF180, GNB4, HACD3, XXBAC-BCX360G3.2, XXBAC-BPG554J19.2, XXBAC-BPG541D20.6, ARRDC4, MCFD2, CD59,
WSCD1, MED21, SH3BP4, TMEM181, XPO1, LRP4, PON2, MYORG, GPR158, DIP2B, SELENON, RFX3, ABCA1, ZNF644, SNTB1, MORF4L1, SORCS1, USP9X, EIF4G2, SPATA13, TWF1, AP3M1, KCND3, BMPR1A, KAT2B,
DTX3L, CTNNA1, HCFC2, PFN2, SPIRE1, CYBRD1, ACSS3, DMTF1, SNTG1, ZBTB1, NLGN4X, C1orf226, CALU, LRRTM3, TEAD1, RIMKLB, CNGA3, NR3C1, ZNF799, PXYLP1, MGAT5, SCHIP1, DLG5, RP11-363I22.3, ARHGAP42,
NLGN4Y, SH3PXD2B, SRI, PCDHB18P, PRKD3, RC3H2, SLC30A9, SRGAP2, ADAR, ACOX1, PXDNL, WDR41, RAP2A, LRRC3B, WEE1, LAMA4, PPP2CB, HAS2, CHST11, FLOT2, MEX3C, EPS8, PCDHGC3, TAOK1, LAPTM4A,
RP11-439I14.1, RSPRY1, ZNF439, BNIP3P5, REV3L, SSPN, FIBIN, APC, CDH12P2, HADHB, PEX19, ZMYND11, ADM, NPNT, MFAP3L, GPD1, LRRN3, FAR1, MYO1E, SPAG9, RGS17, FAM47E-STBD1, CRK, ADAM10, CGGBP1
